larval pacemaker neuron
Drosophila melanogaster, Alliance of Genome Resources curated wild-type expression

Pacemaker neuron that is part of the larval nervous system.

Identifier: FBbt:00100164
Synonyms: larval clock neuron
Parent terms: is a larval neuron; is a pacemaker neuron
Child terms with annotated genes: larval LN period neuron (9); larval DN period neuron (8)

Genes expressed here (2):
- per (period): (third instar larval stage, immunohistochemistry) PMID:31687836
- Lgr3 (Leucine-rich repeat-containing G protein-coupled receptor 3): (third instar larval stage, in situ reporter) PMID:26429885

Further genes annotated to more specific terms (10):
- Clk (Clock)
- cry (cryptochrome)
- cwo (clockwork orange)
- cyc (cycle)
- l(2)Mai179
- Nplp1 (Neuropeptide-like precursor 1)
- Pdf (Pigment-dispersing factor)
- tim (timeless)
- VGlut (Vesicular glutamate transporter)
- vri (vrille)
